Organism: Canis lupus familiaris
Source: Gene Ontology annotations
Aspect: molecular function
Evidence codes: IBA biological aspect of ancestor; IEA electronic annotation

Genes annotated directly (7):
- EIF2B2: contributes to, IEA | enables, IBA; IEA
- EIF2B5: contributes to, IEA | enables, IBA; IEA
- EIF3G: contributes to, IEA | enables, IEA; IBA
- EIF3I: contributes to, IEA | enables, IEA; IBA
- EIF3L: contributes to, IBA | enables, IEA
- LOC487150 (malignant T-cell-amplified sequence 1-like): enables, IBA
- MCTS1 (MCTS1 re-initiation and release factor): enables, IBA

Genes annotated directly: enables, IEA; IBA (25):
- A0A8I3MGG6
- A0A8I3MP59
- A0A8I3N1I0
- A0A8I3NWB2
- A0A8I3PBW6
- A0A8I3PEQ2
- A0A8I3PX40
- A0A8I3Q422
- A0A8I3S739
- A0A8I3S9D5
- EIF1
- EIF1B
- EIF2A
- EIF2S1
- EIF2S2
- EIF4E
- EIF4E1B
- EIF5
- LOC100685582
- LOC119866572
- LOC119868752
- LOC611215
- LOC612587
- MTIF2
- MTIF3

Genes annotated directly: enables, IBA; IEA (5):
EIF2B3, EIF4G1, EIF4G3, EIF5B, LOC119868749

Genes annotated directly: enables, IEA (16):
LOC479795, A0A8I3NX46, EIF2S3, EIF6, EIF1AD, A0A8I3P8X2, EIF4E3, EIF3J, EIF2D, EIF3D, A0A8I3P779, DENR, EIF4A1, EIF4G2, EIF1AX, EIF3E

Genes annotated directly: contributes to, IBA; IEA | enables, IEA (7):
EIF3K, EIF3B, EIF3A, EIF3H, EIF3F, EIF3M, EIF2B1

GO term: translation initiation factor activity
Functions in the initiation of ribosome-mediated translation of mRNA into a polypeptide.
Identifier: GO:0003743
Parent terms: is a translation factor activity
Child terms with annotated genes: cap-dependent translation initiation factor activity (1); IRES-mediated translation initiation factor activity (1)
